SP8 (Sp8 transcription factor)
Homo sapiens, ChEA3 tissue library, upper GI

Content: genes co-expressed with the factor in samples of this tissue

Co-expressed genes (300):
GSG1L, RBMXL3, RP11-697N18.2, SDHDP2, RP11-434H6.2, FAM47A, FKBP1AP2, RP11-47A17.2, GAL3ST2, MUC2, HIRAP1, NXPE1, RP11-578F21.6, URAD, SRD5A3P1, ZNF965P, PVRIG2P, RXFP4, SLC6A7, PRB1, SPMAP2L, GPT, KCNA6, TMEM72, ZFHX3,
AC017028.1, AC024060.1, ELOA2, FOXE3, RPS3P2, NXPE4, FCGBP, RP11-382N13.3, BCRP8, ALG1L8P, AC104073.1, DUSP8P2, RP11-241M13.2, CCDC92B, PCDH8P1, CHAT, KB-1247B1.1, SKOR2, CDC42EP3P1, RP11-95J11.1, CHCHD4P4, UGT1A13P, RP5-998G20.1, RP11-451H23.1, RP11-77K12.1,
CTC-344H19.6, RP11-148O7.2, NEU4, PCK1, NRSN1, KIR3DS1, AC129492.1, RP11-795J1.2, DDI1, WNK2, RP11-15J10.9, ZNF511-PRAP1, REPS2, H3-4, RP11-7G12.2, STUM, TRBV29OR9-2, ATOH1, CEACAM16, RP5-1061H20.3, RP11-328P23.3, GRIN1, RP11-212F11.1, SOWAHA, MYL6BP1,
YR211F11.2, AC092384.1, RP11-43P8.2, RP11-172C16.5, AGGF1P6, AC005838.2, TMEM238, RP11-613E4.4, AC018867.1, DISP2, ITIH3, NPY4R, SLC32A1, AC096649.1, CES3, DADB-127H9.10, RP11-62C3.10, CTB-25J19.1, TYRO3P, RP11-560G2.2, CDX1, CDX2, PROB1, ANGPTL8, GP9,
DGKQ, MTCO3P9, RP11-823P9.3, YTHDF1P1, OAZ2, OMP, DGKZP1, WFDC6, LGALS4, PHGR1, RETNLB, RP11-440E5.1, CTD-3222D19.2, AMN, HTATSF1P2, HAND1, RP11-407N17.2, RP11-349G13.3, ANKRD30BL, RP11-172C16.4, ARHGEF10L, AIFM3, SPACA4, CTAGE14P, KCNJ9,
RP11-343B22.2, MYO7B, RP11-641C17.1, CA7, RP4-659I19.1, HOXA11, RP11-255H23.5, MYO1D, AJM1, KLK15, ABCG8, ATP2A3, FOXD2, RP11-346C16.2, OR2A13P, CDSN, RP11-141C7.3, RP11-314N13.10, LEFTY1, PPP2R2DP1, H2AZP6, UGT1A9, C17orf100, CDHR1, PTGDR,
ACSS2, ABR, PRELID1P3, RP11-12J10.3, GULOP, RNF113B, LA16C-360H6.2, TUBAL3, LLGL2, ANO7, UBE2FP1, SBF1P1, NRARP, MYH14, USP35, RPL35AP30, RP11-1007J8.1, EIF4HP2, RP11-497H16.5, TPM3P7, MYO9B, ZIC3, SLC25A6P3, RP11-379I19.2, ZZEF1,
AGGF1P2, KCNV2, LETM1P2, SNRNP70, EPPK1, CC2D1A, NOTCH1, RAB19, RP11-780M14.1, TRPM4, PIGR, PADI2, RP11-678G14.5, CAPN15, GUSBP8, CCDC87, TRAJ33, THEM6, RP11-208G20.3, RP11-807H22.6, CCNJP2, BICDL2, AC114812.5, RP11-476C8.2, LDHD,
RP11-98J23.1, SH3GL1P2, RP11-443P15.2, HMGA1P2, AC009299.5, HSD11B2, DUX4L9, NEURL1, RP11-357K9.2, ATF4P3, HOXC12, RP4-800G7.3, BUB1P1, RP11-169D4.4, RP11-424M22.1, MAB21L2, CTD-2547E10.3, RP11-354B3.1, RP11-110J1.2, DTX2P1, TFAP2E, IL17RE, MPST, CTD-2266L18.1, RP11-666F17.2,
ENTPD8, TNRC18, PCNAP1, NXPE2, MS4A12, ITPKA, SPIRE2, AC133644.3, RP11-80H5.5, RP11-731D1.1, BTF3P12, EPS8L3, HNRNPUL2-BSCL2, PLLP, LRRC26, CTD-2012J19.1, VPS51, WFDC13, RP11-181D18.4, CTC-398G3.6, BEST2, CLDN3, GAPDHP27, SACK1E, SATB2,
ZNRF2, ARL2BPP7, RP4-775C13.2, HS3ST4, NHERF4, ZBTB7A, PKD1P1, RABL6, GNG10P1, GAK, RP11-861L17.2, RP5-1166A24.1, SLC34A3, DDTP1, BAIAP2L2, RP11-160A9.3, KRT19P6, RP11-525G12.1, LONRF3, TEP1, RP11-178C3.8, MICAL3, SLC9A2, CEP170B, CRACR2B,
HR, AC019206.1, CFD, REXO1, TRIM15, AC024937.4, ACADS, NRBF2P5, POU3F3, RP11-5A19.5, NOVA2, SIPA1L3, ERN2, ADCY6, RP11-49C9.2, RP11-131O15.2, MARK2P8, TNFRSF14, RP11-478C6.1, PHB1P5, GPR75-ASB3, ARHGEF16, GOLGA2, FBXL8, KIFC2
